oculopharyngeal muscular dystrophy
Xenopus laevis, Alliance of Genome Resources disease annotations

An autosomal dominant hereditary disease that presents in late in life and is characterized by DYSPHAGIA and progressive ptosis of the eyelids. Mutations in the gene for POLY(A)-BINDING PROTEIN II have been associated with oculopharyngeal muscular dystrophy.

Identifier: DOID:11719
Synonyms: oculopharyngeal dystrophy; oculopharyngeal muscular dystrophies; OPMD; progressive muscular dystrophy, oculopharyngeal type
Parent terms: is a myopathy of extraocular muscle; is a muscular dystrophy
Evidence codes: IEA electronic annotation

Associated genes (2):
- pabpn1.S (poly(A) binding protein, nuclear 1 S homeolog): implicated via orthology, IEA based on PABPN1 (Hsa)
- pabpn1.L (poly(A) binding protein, nuclear 1 L homeolog): implicated via orthology, IEA based on PABPN1 (Hsa)
